Organism: Homo sapiens
Source: Enrichr library PheWeb 2019
Set type: genes mapped to variants associated with a trait
Resource: http://pheweb.sph.umich.edu/

Genes (34):
H2BC11, ETV6, H2BC4, H2AC12, BTN3A2, HFE, H4C11, H2BC13, H2BC17, SCGN, NCAM2, H3C3, ABT1, ZNF184, ZSCAN16, GATA3, CCDC85A, POM121L2, OR2B6, CARMIL1, CEP89, OR2B2, ZKSCAN3, SLC17A1, H2AC1,
PRKG1, ZSCAN31, SLC17A2, PGBD1, PRSS16, ZNF165, TSRM, SLC17A3, H2AC6

Gene set: Disorders of iron metabolism
